# gene expression (GO:0010467)

Organism: Caenorhabditis elegans
Source: WormEnrichr library GO Biological Process AutoRIF Predicted zscore
Set type: genes predicted for the term from their co-expression with genes already linked to it

Genes (200):
aat-5, abts-3, ace-2, acy-1, acy-3, aex-3, ampd-1, atgp-1, atln-2, bam-2, bar-1, bug-1, C14A4.12, C26D10.6, cah-3, cal-4, camt-1, ccb-1, cccp-1, cdk-14, cdka-1, ceh-18, ckr-2, clip-1, cmk-1,
cpna-5, deb-1, dgk-5, DH11.5, dlk-1, dmsr-1, dop-5, dyc-1, egl-10, egl-15, egl-19, egl-44, egl-8, eps-8, exc-5, exc-7, F21D12.3, F28E10.1, F32B5.7, F46G10.2, F49E2.2, F54E4.3, fbl-1, feh-1, flp-7,
frm-3, gar-2, gbb-1, gfrl-1, gpa-7, gpcp-1, H01G02.3, H10E21.5, H11E01.3, hda-4, hif-1, hlh-30, ifb-2, ifc-1, ifd-1, ifo-1, ifp-1, ilcr-1, inx-1, itx-1, jnk-1, jph-1, K03A11.5, K05F1.6, K09A9.6,
kcc-2, kcnl-1, kin-1, kin-2, kin-29, kin-36, klp-4, klu-1, kola-1, kvs-5, lec-3, lev-10, lgc-39, lim-9, lin-14, lin-18, lin-2, madf-9, mca-2, mct-4, mec-1, mef-2, mfsd-6, mgl-2, mpz-1,
mrp-1, ncs-2, ncx-2, ncx-4, nep-11, nep-2, nep-21, nep-26, nfki-1, nhr-1, nhr-3, nhr-45, nkb-3, nlg-1, nlp-1, nlp-13, nlp-14, nlp-8, nrfl-1, nrx-1, nssp-70, pat-12, pde-1, pde-4, pde-6,
pdfr-1, pes-7, pitp-1, plc-1, ptl-1, pxl-1, qui-1, rab-3, ras-1, rbf-1, rgs-6, rhgf-1, rig-3, rpy-1, rskn-2, saeg-1, seb-3, sem-4, sfxn-5, shl-1, sipa-1, slo-1, slo-2, snf-3, snt-4,
soc-2, spv-1, srlf-32, srr-4, sup-1, syd-1, T12A7.2, T13H5.1, T21B6.3, T23F2.2, T28D6.4, tax-6, tmc-1, tmem-24, tni-4, tom-1, tpa-1, trak-1, twk-8, unc-1, unc-10, unc-103, unc-104, unc-13, unc-14,
unc-18, unc-2, unc-36, unc-41, unc-43, unc-49, unc-53, unc-58, unc-64, unc-7, unc-79, unc-80, unc-82, unc-9, vha-20, vha-5, wdr-62, xbx-5, Y34B4A.4, Y43E12A.2, ZC190.4, ZC581.9, zfh-2, ZK265.7, zyx-1
